meiotic spindle disassembly
Aspergillus nidulans FGSC A4, Gene Ontology annotations

The controlled breakdown of the spindle during a meiotic cell cycle.

Identifier: GO:0051229
Synonyms: meiotic spindle breakdown; meiotic spindle catabolism; meiotic spindle degradation; spindle breakdown during meiosis; spindle degradation during meiosis; spindle disassembly during meiosis
Parent terms: is a meiotic spindle organization; is a spindle disassembly
Aspect: biological process
Evidence codes: IEA electronic annotation

Genes annotated directly (1):
- cdcA (phosphoprotein phosphatase CDC14): involved in, IEA
